Relations of Homo sapiens C2CD5 in curated interaction databases, through Pathway Commons

C2CD5 interacts with AHNAK (IntAct/BioGRID) [PMID 30021884]; AIFM2 (BioGRID) [PMID 33961781]; AVPR1B (BioGRID) [PMID 33961781]; BAG6 (IntAct/BioGRID) [PMID 26496610]; BRD2 (BioGRID) [PMID 31753913]; BRD3 (BioGRID) [PMID 31753913]; BRD4 (BioGRID) [PMID 31753913]; C11orf52 (BioGRID) [PMID 34079125]; CCDC102B (IntAct/BioGRID) [PMID 28514442]; CCNF (BioGRID) [PMID 36114006]; CDC42 (BioGRID) [PMID 31871319]; CDK10 (BioGRID) [PMID 36736316]; CDK12 (BioGRID) [PMID 36736316]; CDK2 (IntAct/BioGRID) [PMID 26186194, 28514442, 33961781]; CDK5 (IntAct/BioGRID) [PMID 23455922, 23602568, 25852190, 26186194, 28514442, 32707033 and 2 more]; CDK9 (BioGRID) [PMID 36736316]; CFTR (IntAct) [PMID 36012204]; DLK1 (IntAct/BioGRID) [PMID 26186194, 28514442, 33961781]; DLL1 (BioGRID) [PMID 33961781]; DNAJA2 (BioGRID) [PMID 33957083]; DNAJC7 (BioGRID) [PMID 33957083]; DUSP5 (BioGRID) [PMID 28675297]; DYNLT4 (BioGRID) [PMID 33961781]; ELAVL1 (BioGRID) [PMID 19322201]; EP300 (BioGRID) [PMID 33742100].
C2CD5 interacts with ESRRA (BioGRID) [PMID 22939629]; FGF12 (BioGRID) [PMID 33961781]; FIBP (IntAct/BioGRID) [PMID 17353931, 26186194, 28514442, 33961781]; HNRNPD (IntAct/BioGRID) [PMID 26496610]; IL13 (BioGRID) [PMID 33961781]; ITGB3BP (IntAct/BioGRID) [PMID 26496610]; KIF14 (BioGRID) [PMID 31586073]; KRAS (BioGRID) [PMID 34079125]; LGALS9 (IntAct/BioGRID) [PMID 26186194, 28514442, 33961781]; LYN (BioGRID) [PMID 34079125]; LYPD3 (IntAct/BioGRID) [PMID 26186194, 28514442, 33961781]; LZTS2 (IntAct/BioGRID) [PMID 28514442, 29395067, 33961781]; MAPK15 (IntAct/BioGRID) [PMID 32707033]; MIB1 (BioGRID) [PMID 31462741]; NAGK (IntAct/BioGRID) [PMID 28514442, 33961781]; NTRK1 (BioGRID) [PMID 25921289]; OTUD4 (BioGRID) [PMID 29395067]; PICK1 (IntAct/BioGRID) [PMID 32296183]; PLEKHA4 (BioGRID) [PMID 31091453]; PPP6R1 (IntAct/BioGRID) [PMID 24255178]; PTGER3 (IntAct/BioGRID) [PMID 26186194, 28514442, 33961781]; QSOX2 (IntAct/BioGRID) [PMID 26496610]; RAB35 (BioGRID) [PMID 34079125]; RAB5C (IntAct/BioGRID) [PMID 26496610]; RAC1 (BioGRID) [PMID 31871319].
C2CD5 interacts with RAC2 (BioGRID) [PMID 31871319]; RAC3 (BioGRID) [PMID 31871319]; RACGAP1 (IntAct/BioGRID) [PMID 26496610]; RBM8A (IntAct/BioGRID) [PMID 26496610]; RHOA (BioGRID) [PMID 31871319]; RHOB (BioGRID) [PMID 31871319, 34079125]; RHOD (BioGRID) [PMID 31871319]; RHOF (BioGRID) [PMID 31871319]; RHOG (BioGRID) [PMID 31871319]; RHOH (BioGRID) [PMID 31871319]; RHOJ (BioGRID) [PMID 31871319]; RHOQ (BioGRID) [PMID 31871319]; RHOU (BioGRID) [PMID 31871319]; RND1 (BioGRID) [PMID 31871319]; RND2 (BioGRID) [PMID 31871319]; RND3 (BioGRID) [PMID 31871319]; RPTOR (BioGRID) [PMID 25940091]; RXRB (IntAct/BioGRID) [PMID 26496610]; SASS6 (IntAct/BioGRID) [PMID 26496610]; SGTB (IntAct/BioGRID) [PMID 26496610]; SIRT6 (BioGRID) [PMID 34244565]; SLC5A6 (BioGRID) [PMID 33961781]; SORT1 (IntAct/BioGRID) [PMID 26496610]; SPANXN2 (BioGRID) [PMID 33961781]; SYNCRIP (IntAct/BioGRID) [PMID 26496610].
C2CD5 interacts with SYT2 (BioGRID) [PMID 33961781]; TACR3 (BioGRID) [PMID 33961781]; TMIE (BioGRID) [PMID 33961781]; TNFRSF1B (BioGRID) [PMID 33961781]; TRIM67 (BioGRID) [PMID 36215168]; VCP (BioGRID) [PMID 29540532]; WDFY2 (IntAct/BioGRID) [PMID 26186194, 28514442, 33961781]; ZCCHC10 (BioGRID) [PMID 33961781]; ZUP1 (BioGRID) [PMID 29576527].